Organism: Homo sapiens
Source: Gene Ontology annotations
Aspect: biological process
Evidence codes: IEA electronic annotation; ISS sequence or structural similarity

Genes annotated directly (3):
- OAZ1 (ornithine decarboxylase antizyme 1): involved in, IEA
- OAZ2 (ornithine decarboxylase antizyme 2): involved in, IEA
- OAZ3 (ornithine decarboxylase antizyme 3): involved in, ISS; IEA

GO term: negative regulation of polyamine transmembrane transport
Any process that stops, prevents or reduces the frequency, rate or extent of polyamine transmembrane transport.
Identifier: GO:1902268
Synonyms: down regulation of polyamine transmembrane transport; down-regulation of polyamine transmembrane transport; downregulation of polyamine transmembrane transport
Parent terms: is a negative regulation of transmembrane transport; is a regulation of polyamine transmembrane transport
Regulates: negatively regulates polyamine transmembrane transport
